GO term: oxidoreductase activity, acting on the CH-OH group of donors, NAD or NADP as acceptor
Species: Saccharomyces cerevisiae S288C
Database: Gene Ontology annotations
Description: Catalysis of an oxidation-reduction (redox) reaction in which a CH-OH group acts as a hydrogen or electron donor and reduces NAD+ or NADP.
Identifier: GO:0016616
Parent terms: is a oxidoreductase activity, acting on CH-OH group of donors
Child terms with annotated genes: acylglycerone-phosphate reductase (NADP+) activity (1); (R,R)-butanediol dehydrogenase activity (2); (3S)-3-hydroxyacyl-CoA dehydrogenase (NAD+) activity (1); 3-isopropylmalate dehydrogenase activity (1); IMP dehydrogenase activity (5); 3-oxoacyl-[acyl-carrier-protein] reductase (NADPH) activity (2); glucose-6-phosphate dehydrogenase activity (1); histidinol dehydrogenase activity (1); homoserine dehydrogenase activity (1); hydroxymethylglutaryl-CoA reductase (NADPH) activity (2); isocitrate dehydrogenase [NAD(P)+] activity (5); ketol-acid reductoisomerase activity (1); malate dehydrogenase (decarboxylating) (NAD+) activity (1); phosphogluconate dehydrogenase (decarboxylating) activity (2); phosphoglycerate dehydrogenase activity (3); shikimate 3-dehydrogenase (NADP+) activity (1); 2-dehydropantoate 2-reductase activity (2); 5-amino-6-(5-phosphoribosylamino)uracil reductase activity (1); hydroxypyruvate reductase [NAD(P)H] activity (3); acetoacetyl-CoA reductase activity (1); alcohol dehydrogenase [NAD(P)+] activity (24); acetoin dehydrogenase (NAD+) activity (5); methylglyoxal reductase (NADH) activity (1); L-malate dehydrogenase (NAD+) activity (4); serine 3-dehydrogenase activity (1); steroid dehydrogenase activity, acting on the CH-OH group of donors, NAD or NADP as acceptor (2); hydroxymethylfurfural reductase (NADH) activity (2); hydroxymethylfurfural reductase (NADPH) activity (1); methylglyoxal reductase (NADPH) activity (1); D-arabinose 1-dehydrogenase [NAD(P)+] activity (2); cinnamyl-alcohol dehydrogenase activity (2); mannitol dehydrogenase activity (2); D-xylulose reductase activity (3); homoisocitrate dehydrogenase activity (1); 3-dehydrosphinganine reductase activity (1); allyl-alcohol dehydrogenase activity (1); aryl-alcohol dehydrogenase (NADP+) activity (6); glycerol-3-phosphate dehydrogenase [NAD(P)+] activity (2); glycerol 2-dehydrogenase (NADP+) activity (1); mannitol 2-dehydrogenase activity (2); S-(hydroxymethyl)glutathione dehydrogenase [NAD(P)+] activity (1); S-nitrosoglutathione reductase (NADH) activity (1); glyoxylate reductase activity (3); (3R)-3-hydroxyacyl-CoA dehydrogenase (NAD+) activity (1); (R)-2-hydroxyglutarate (NAD+) dehydrogenase activity (2); (2R)-2-hydroxyacid dehydrogenase (NAD+) activity (1); very-long-chain 3-oxoacyl-CoA reductase activity (1)
Aspect: molecular function
Evidence codes: EXP inferred from experiment; IBA biological aspect of ancestor; IDA direct assay; IEA electronic annotation; IMP mutant phenotype; ISS sequence or structural similarity

Genes annotated directly (7):
- YGL185C (putative hydroxyacid dehydrogenase): enables, IMP PMID:17173333; IEA
- GRE2 (methylglyoxal reductase (NADPH-dependent) GRE2): enables, IEA; IBA
- PBR1 (putative oxidoreductase): enables, ISS PMID:9811845
- IRC24 (sepiapterin reductase family protein IRC24): enables, EXP PMID:11796169; IDA PMID:37602278; IEA
- YPL113C (glyoxylate reductase): enables, IMP PMID:17173333
- BDH2 (putative dehydrogenase BDH2): enables, ISS PMID:10938079; ISS PMID:12499363
- NRE1 (sepiapterin reductase family protein): enables, IDA PMID:37602278; IEA

Genes annotated directly: enables, IEA (29):
- ADH6 (NADP-dependent alcohol dehydrogenase)
- ADH7 (NADP-dependent alcohol dehydrogenase)
- ERG26 (sterol-4-alpha-carboxylate 3-dehydrogenase (decarboxylating))
- FOX2 (bifunctional hydroxyacyl-CoA dehydrogenase/enoyl-CoA hydratase FOX2)
- GOR1 (glyoxylate reductase)
- GPD1 (glycerol-3-phosphate dehydrogenase (NAD(+)) GPD1)
- GPD2 (glycerol-3-phosphate dehydrogenase (NAD(+)) GPD2)
- HIS4 (trifunctional histidinol dehydrogenase/phosphoribosyl-AMP cyclohydrolase/phosphoribosyl-ATP diphosphatase)
- HMG1 (hydroxymethylglutaryl-CoA reductase (NADPH) HMG1)
- HMG2 (hydroxymethylglutaryl-CoA reductase (NADPH) HMG2)
- IDH1 (isocitrate dehydrogenase (NAD(+)) IDH1)
- IDH2 (isocitrate dehydrogenase (NAD(+)) IDH2)
- IDP1 (isocitrate dehydrogenase (NADP(+)) IDP1)
- IDP2 (isocitrate dehydrogenase (NADP(+)) IDP2)
- IDP3 (isocitrate dehydrogenase (NADP(+)) IDP3)
- LEU2 (3-isopropylmalate dehydrogenase)
- LYS12 (homoisocitrate dehydrogenase)
- MAE1 (malate dehydrogenase (oxaloacetate-decarboxylating))
- MDH1 (malate dehydrogenase MDH1)
- MDH2 (malate dehydrogenase MDH2)
- MDH3 (malate dehydrogenase MDH3)
- ORA1 (oxidoreductase)
- RIB7 (2,5-diamino-6-(ribosylamino)-4(3H)-pyrimidinone 5'-phosphate reductase)
- SER3 (phosphoglycerate dehydrogenase SER3)
- SER33 (phosphoglycerate dehydrogenase SER33)
- SOR1 (L-iditol 2-dehydrogenase SOR1)
- SOR2 (L-iditol 2-dehydrogenase SOR2)
- XYL2 (D-xylulose reductase XYL2)
- YJR096W (aldo-keto reductase superfamily protein)

Genes annotated directly: enables, IBA (7):
- TDA5 (Tda5p)
- YDR541C (carbonyl reductase (NADPH-dependent))
- YGL039W (carbonyl reductase (NADPH-dependent))
- YDL114W (short-chain dehydrogenase/reductase)
- ARI1 (carbonyl reductase (NADPH-dependent) ARI1)
- SRL4 (Srl4p)
- OAR1 (3-oxoacyl-)

Further genes annotated to more specific terms (42):
- AAD10 (putative aryl-alcohol dehydrogenase)
- AAD14 (putative aryl-alcohol dehydrogenase)
- AAD15 (putative aryl-alcohol dehydrogenase)
- AAD3 (putative aryl-alcohol dehydrogenase)
- AAD4 (putative aryl-alcohol dehydrogenase)
- ADH1 (alcohol dehydrogenase ADH1)
- ADH2 (alcohol dehydrogenase ADH2)
- ADH3 (alcohol dehydrogenase ADH3)
- ADH4 (alcohol dehydrogenase ADH4)
- ADH5 (alcohol dehydrogenase ADH5)
- ARA1 (D-arabinose 1-dehydrogenase (NAD(P)(+)) ARA1)
- ARA2 (D-arabinose 1-dehydrogenase (NAD(P)(+)) ARA2)
- ARO1 (pentafunctional protein ARO1p)
- AYR1 (acylglycerone-phosphate reductase)
- BDH1 ((R,R)-butanediol dehydrogenase)
- CBS2 (Cbs2p)
- DLD1 (D-lactate dehydrogenase)
- DSF1 (mannitol dehydrogenase DSF1)
- ERG27 (3-keto-steroid reductase)
- FAS2 (trifunctional fatty acid synthase subunit FAS2)
- GCY1 (glycerol 2-dehydrogenase (NADP(+)) GCY1)
- GND1 (phosphogluconate dehydrogenase (decarboxylating) GND1)
- GND2 (phosphogluconate dehydrogenase (decarboxylating) GND2)
- GRE3 (trifunctional aldehyde reductase/xylose reductase/glucose 1-dehydrogenase (NADP(+)))
- HOM6 (homoserine dehydrogenase)
- IFA38 (ketoreductase)
- ILV5 (ketol-acid reductoisomerase)
- IMD1 (Nonfunctional protein with homology to IMP dehydrogenase; blocked reading frame, located close to the telomere; not expressed at detectable levels; YAR073W and YAR075W comprise a continuous reading frame in most strains of S. cerevisiae; YAR073W/YAR075W together have a paralog, IMD2, that arose from a segmental duplication)
- IMD2 (IMP dehydrogenase IMD2)
- IMD3 (IMP dehydrogenase IMD3)
- IMD4 (IMP dehydrogenase IMD4)
- MAN2 (putative mannitol dehydrogenase)
- PAN5 (2-dehydropantoate 2-reductase PAN5)
- SFA1 (bifunctional alcohol dehydrogenase/S-(hydroxymethyl)glutathione dehydrogenase)
- TSC10 (3-dehydrosphinganine reductase)
- YAR075W
- YDL124W (aldo-keto reductase superfamily protein)
- YIM1 (Yim1p)
- YPL088W (aldo-keto reductase superfamily protein)
- YPR1 (trifunctional aldehyde reductase/carbonyl reductase (NADPH)/glucose 1-dehydrogenase (NADP(+)) YPR1)
- YPR127W (pyridoxine 4-dehydrogenase)
- ZWF1 (glucose-6-phosphate dehydrogenase)
